# immunodeficiency 45

Organism: Homo sapiens
Source: Rat Genome Database disease ontology annotations
Evidence codes: IAGP association of genotype and phenotype

A primary immunodeficiency disease characterized by impaired control the replication of certain viruses and failure to develop an antiviral state in response to alpha-interferon or beta-interferon that has material basis in homozygous or compound heterozygous mutation in the IFNAR2 gene on chromosome 21q22.11.

Genes annotated directly (1):
- IFNAR2 (interferon alpha and beta receptor subunit 2): susceptibility, IAGP from OMIM

Identifier: DOID:0111994
Synonyms: IMD45
Parent terms: is a autosomal recessive disease; is a primary immunodeficiency disease
